hsa00410 beta Alanine metabolism
Homo sapiens, miEAA, miRWalk Pathways mature

microRNAs (38):
- hsa-let-7a-5p
- hsa-let-7b-5p
- hsa-let-7f-5p
- hsa-miR-1-3p
- hsa-miR-100-5p
- hsa-miR-1226-3p
- hsa-miR-124-3p
- hsa-miR-128-3p
- hsa-miR-130b-5p
- hsa-miR-149-5p
- hsa-miR-152-3p
- hsa-miR-155-5p
- hsa-miR-15b-5p
- hsa-miR-16-5p
- hsa-miR-186-5p
- hsa-miR-192-5p
- hsa-miR-193b-3p
- hsa-miR-215-5p
- hsa-miR-26b-5p
- hsa-miR-27a-3p
- hsa-miR-320a-3p
- hsa-miR-324-3p
- hsa-miR-328-3p
- hsa-miR-335-5p
- hsa-miR-34a-5p
- hsa-miR-421
- hsa-miR-423-5p
- hsa-miR-455-3p
- hsa-miR-484
- hsa-miR-497-5p
- hsa-miR-615-3p
- hsa-miR-7-1-3p
- hsa-miR-7-5p
- hsa-miR-744-5p
- hsa-miR-877-3p
- hsa-miR-92a-3p
- hsa-miR-98-5p
- hsa-miR-99b-5p
